Organism: Homo sapiens
Source: Harmonizome dataset Klijn et al., Nat. Biotechnol., 2015 Cell Line Gene Mutation Profiles
Set type: cell line
Association: gene-cell line associations by mutation of gene in cell line
Measurement: single nucleotide polymorphism by microarray

Genes (229):
AAMDC, ABHD14B, ABHD4, ACAP2, ACAT2, ACO1, ADD2, ADH1B, AKAP9, ANKS1A, ANKS6, AP2A2, ARCN1, ARSA, ASH1L, ASNS, ASXL1, ASXL2, ATG5, ATP2B4, BCORL1, BRD3, BRD9, BUB1B, C2CD4A,
CAAP1, CASC3, CBR4, CCDC82, CCN2, CDC42EP4, CDS2, CEP170B, CEP250, CEP70, CEP72, CHD3, CHI3L1, CHST9, COPS6, CORO1A, COXFA4L2, CRACD, CTCF, CUL4A, CYB5R4, DAP3, DCLRE1B, DCP2, DET1,
DGCR2, DLG5, DMAC1, DOLK, DRAM2, EFL1, EMC10, EMC9, EPB41, EPC1, EPS8L1, ETNK1, EYA2, FAM171A2, FASN, FAT3, FAT4, FBN2, FBRSL1, FBXO38, FCHO1, FCN3, FERMT1, FLNC, FMNL3,
FN3K, FOXRED2, FRMD6, FUNDC2, GADD45GIP1, GALNS, GALNT6, GBGT1, GGT7, GLB1, GNPTAB, GOLGA4, GORAB, HCFC1, HDGF, HEATR5A, HES6, HSPG2, IFT140, INO80, INTS1, INTS12, INTS6, ITFG1, ITGB1,
ITPRIP, ITPRIPL1, KBTBD7, KCNK2, KCTD13, KDM2B, KIAA1210, KIDINS220, KLC2, KTN1, LAMA5, LAMP3, LIG4, LRRC8D, LTA4H, MAF1, MAGED1, MAPK4, MAPKBP1, MCM5, MED12, METTL25B, MOGS, MSH6, MTG2,
MUC20, MYH14, NAA25, NAT10, NAV2, NCAPD3, NCKAP1, NCKIPSD, NCOA5, NELFA, NES, NPAS1, NQO2, OGFOD3, PCNT, PELP1, PEX26, PGBD5, PHF8, PIAS2, PIK3CA, PLPPR3, PNPLA6, POFUT1, POFUT3,
PPM1D, PPP4R3B, PRAG1, PRKCQ, PRMT2IP, PROX1, PRPF4, PTGER4, REEP4, RELB, RETSAT, REV1, RGL2, RPP40, RRAS2, RRP1, RTN3, RUFY1, RWDD3, SACS, SDC1, SEC16A, SEC24D, SEL1L3, SFT2D1,
SGSM3, SH2B1, SIMC1, SLC35A2, SLC35E4, SLC38A9, SLC46A1, SMARCA5, SMG6, SMYD4, SRCAP, SRSF1, SRXN1, STK32B, STON1, STON1-GTF2A1L, SV2B, SYMPK, TENT4B, TEX264, TFIP11, TJP1, TMEM168, TMEM41B, TMEM43,
TNC, TP53, TPR, TRAPPC5, TRRAP, TTC17, UNK, UPF2, URB2, UTP20, VIRMA, VPS11, VPS26A, WASF3, WRN, WWC1, XYLB, ZBED4, ZER1, ZFHX3, ZFP64, ZFYVE16, ZMYM2, ZNF197, ZNF268,
ZNF438, ZNF689, ZNF707, ZNF814

Set: NCI-H1048
disease: carcinoma; small cell lung cancer (lung primary) (Cell Line Ontology, CLO_0007979)
